Organism: Mus musculus
Source: Alliance of Genome Resources curated wild-type expression
Aspect: anatomical structure

Genes expressed here (62):
- Akr1a1 (aldo-keto reductase family 1, member A1): (TS14, RNA in situ) PMID:10842086
- Bcl11b (B cell leukemia/lymphoma 11B): (TS15, immunohistochemistry) PMID:19251658; (TS17, immunohistochemistry) PMID:19251658
- Bmp4 (bone morphogenetic protein 4): (TS16, RNA in situ) PMID:12694205; (TS17, RNA in situ) PMID:10075846; 1 more
- Bmp5 (bone morphogenetic protein 5): (TS12, RNA in situ) PMID:10079236
- Bmp7 (bone morphogenetic protein 7): (TS13, RNA in situ) PMID:10079236
- Bmpr2 (bone morphogenetic protein receptor type 2): (TS15, immunohistochemistry) PMID:12117821
- Chrd (chordin): (TS13, RNA in situ) PMID:11784076
- Cobll1 (Cobl-like 1): (TS15, RNA in situ) PMID:14512015
- Cyp26c1 (cytochrome P450, family 26, subfamily c, polypeptide 1): (TS13, RNA in situ) PMID:12915310
- Dag1 (dystroglycan 1): (TS17, immunohistochemistry) PMID:17676646
- Dlg1 (discs large MAGUK scaffold protein 1): (TS13, knock-in reporter) PMID:11238884
- Dlx2 (distal-less homeobox 2): (TS16, RNA in situ) PMID:8098616; (TS16, RNA in situ) PMID:10625532; 2 more
- Dlx5 (distal-less homeobox 5): (TS14, RNA in situ) PMID:10433912
- Edn1 (endothelin 1): (TS16, RNA in situ) PMID:7615798; (TS15, RNA in situ) PMID:9449664; 1 more
- Esrp1 (epithelial splicing regulatory protein 1): (TS17, RNA in situ) PMID:23233200; (TS15, RNA in situ) PMID:23233200
- Fgf4 (fibroblast growth factor 4): (TS12, RNA in situ) PMID:7684245
- Fgf8 (fibroblast growth factor 8): (TS17, RNA in situ) PMID:32457899; (TS17, RNA in situ) PMID:7873403; 6 more
- Fjx1 (four jointed box 1): (TS15, RNA in situ) PMID:10072791
- Foxi3 (forkhead box I3): (TS14, RNA in situ) PMID:24650709; (TS15, RNA in situ) PMID:24650709
- Foxo1 (forkhead box O1): (TS17, knock-in reporter) PMID:21397048
- Gbx2 (gastrulation brain homeobox 2): (TS13, RNA in situ) PMID:8601031
- Irx1 (Iroquois homeobox 1): (TS15, RNA in situ) PMID:9486539
- Irx2 (Iroquois homeobox 2): (TS15, RNA in situ) PMID:9486539
- Irx3 (Iroquois related homeobox 3): (TS15, RNA in situ) PMID:9486539; (TS15, RNA in situ) PMID:9427753
- Jag2 (jagged 2): (TS15, RNA in situ) PMID:9486542; (TS18, RNA in situ) PMID:9486542
- Kdm6b (KDM1 lysine (K)-specific demethylase 6B): (TS15, RNA in situ) PMID:35212626
- Kit (Kit proto-oncogene receptor tyrosine kinase): (TS14, RNA in situ) PMID:1699718
- Lef1 (lymphoid enhancer binding factor 1): (TS17, RNA in situ) PMID:8223271
- Lin28a (lin-28 homolog A): (TS15, immunohistochemistry) PMID:14643679
- Met (met proto-oncogene, receptor tyrosine kinase): (TS15, RNA in situ) PMID:8631159
- Nav2 (neuron navigator 2): (TS13, RNA in situ) PMID:15158073
- Nkx2-3 (NK2 homeobox 3): (TS16, knock-in reporter) PMID:12141427; (TS14, RNA in situ) PMID:12141427
- Nog (noggin): (TS17, RNA in situ) PMID:19389368
- Otx2 (orthodenticle homeobox 2): (TS13, RNA in situ) PMID:7607086
- Pbx3 (pre B cell leukemia homeobox 3): (TS17, RNA in situ) PMID:16434237
- Pitx2 (paired-like homeodomain transcription factor 2): (TS15, RNA in situ) PMID:35831953; (TS15, knock-in reporter) PMID:17166778; 1 more
- Postn (periostin, osteoblast specific factor): (TS15, RNA in situ) PMID:15042709
- Prtg (protogenin): (TS13, RNA in situ) PMID:16881056
- Rarb (retinoic acid receptor, beta): (TS13, RNA in situ) PMID:9097025
- Rhbdl3 (rhomboid like 3): (TS13, RNA in situ) PMID:11900977
- Satb2 (special AT-rich sequence binding protein 2): (TS16, immunohistochemistry) PMID:21965674
- Scube3 (signal peptide, CUB domain, EGF-like 3): (TS15, knock-in reporter) PMID:20957652; (TS17, immunohistochemistry) PMID:20957652
- Smad1 (SMAD family member 1): (TS15, immunohistochemistry) PMID:12117821
- Smad5 (SMAD family member 5): (TS15, immunohistochemistry) PMID:12117821
- Smad9 (SMAD family member 9): (TS15, immunohistochemistry) PMID:12117821
- Sox11 (SRY (sex determining region Y)-box 11): (TS17, RNA in situ) PMID:26864488
- Sox13 (SRY (sex determining region Y)-box 13): (TS17, RNA in situ) PMID:26864488
- Sox4 (SRY (sex determining region Y)-box 4): (TS17, RNA in situ) PMID:26864488
- Sox6 (SRY (sex determining region Y)-box 6): (TS17, RNA in situ) PMID:26864488
- Sox9 (SRY (sex determining region Y)-box 9): (TS17, RNA in situ) PMID:26864488
- Sp5 (trans-acting transcription factor 5): (TS15, RNA in situ) PMID:11071760
- Spred2 (sprouty-related EVH1 domain containing 2): (TS13, RNA in situ) PMID:20882678
- Sulf1 (sulfatase 1): (TS15, RNA in situ) PMID:18213582
- Tbx1 (T-box 1): (TS12, knock-in reporter) PMID:16284121; (TS15, RNA in situ) PMID:8853987
- Tcf7 (transcription factor 7, T cell specific): (TS17, RNA in situ) PMID:8223271
- Tfap2a (transcription factor AP-2, alpha): (TS15, immunohistochemistry) PMID:24650709
- Tle4 (transducin-like enhancer of split 4): (TS17, RNA in situ) PMID:7490078
- Tlx1 (T cell leukemia, homeobox 1): (TS13, RNA in situ); (TS13, RNA in situ) PMID:7908826; 4 more
- Trim71 (tripartite motif-containing 71): (TS17, immunohistochemistry) PMID:20824311
- Trp63 (transformation related protein 63): (TS16, immunohistochemistry) PMID:21965674; (TS17, RNA in situ) PMID:21042780; 2 more
- Vgll2 (vestigial like family member 2): (TS15, RNA in situ) PMID:12376544
- Wnt9b (WNT family member 9B): (TS17, RNA in situ) PMID:32457899

Further genes annotated to more specific terms (38):
Axin2, Bmp2, Chst15, Cldn6, Cxcl14, Cyp26a1, Dkk1, Dkk3, Dlx3, Dmrt2, Egf, Fgf9, Foxc1, Foxe1, Gabrp, Irf6, Isl1, Itm2a, Map3k5, Mid1, Mid2, Msx1, Msx2, Myo1b, Nkx3-2,
Notch1, Notch2, Nucleolin, Pax9, Pitx1, Sdc1, Sema3a, Set, Shh, Smo, Sox2, Tfap2b, Zfp503

Structure: 1st branchial arch ectoderm
Identifier: EMAPA:16126
Parent terms: is a branchial arch ectoderm; part of 1st branchial arch
Child terms with annotated genes: 1st branchial arch mandibular component ectoderm (54); 1st branchial arch maxillary component ectoderm (28); 1st branchial arch maxillary-mandibular groove ectoderm (1)
